Organism: Mus musculus (genes given as human orthologs)
Source: Harmonizome dataset Allen Brain Atlas Adult Mouse Brain Tissue Gene Expression Profiles
Set type: tissue
Association: gene-tissue associations by differential expression of gene across tissues
Measurement: gene expression by in situ hybridization

High expression (635):
GNG7, CLIP4, NUP93, MMACHC, SLC22A1, TOMM70, PCDHGA7, TMTC1, SPATA13, PRM3, SMG5, ROBO1, CCM2, GPRIN3, PTTG1IP, FIS1, OSBPL8, GNB5, CHMP1B, SLPI, LRRK2, ABLIM2, ZBED3, WNT2, CCDC9B,
PARD3, SRPK1, PPP1R7, FAM227B, OTOF, NGEF, WDPCP, SPATS1, SNX25, LZTS3, DOLPP1, PPP2R2A, POLR3D, PIK3C2B, SH3RF2, EFHC2, ARG2, ARL13B, ABCB9, HIRIP3, KIF6, PCP4, AZI2, CACNA2D3, BCR,
USP28, TRERF1, TET2, GPR152, MEF2D, CHRM4, PDE7B, GP9, KCNK2, KAZN, GUCY1A1, CYP3A7, AP1S1, SYTL5, STRN, PRKAR2B, MRTO4, CKB, FBXO48, WNK4, NEU4, PPP1R2, HLTF, PCDHA6, LRRTM3,
PHACTR1, CRYBG3, ZSWIM6, HTR2A, IRAK3, VLDLR, SERTAD4, ROMO1, DYRK1A, RGS9, DGKI, CDHR3, RRAD, CBR3, DNMBP, PBLD, DRD1, GPR83, GRIK5, TOP1, KIAA0232, NTS, RPS6KA5, PPP4R1, PRSS46P,
RASGRP2, RASD2, LTBR, GSG1L, TACR1, SUN2, ZC3H11D, SPRY2, ASIC4, PDE8B, CALR3, ARHGAP10, YBX1, CNFN, SLC41A1, CCDC187, TBC1D8, MYT1L, FILIP1, IVNS1ABP, RARB, SELE, SPOP, DPF1, SPEG,
GNAL, PRKCB, ZNRF2, OXCT1, ADCY4, PCDHGB3, UQCRC1, STX11, TMEM213, CDC42EP3, INF2, IFNAR1, IMMP2L, PCDHB12, MTA2, GPR6, TRANK1, PEBP4, SH2D5, RPS6KA3, EEFSEC, RBM18, TAF4, CDCA8, PNPLA1,
PATJ, ELMOD1, CD19, DYRK1B, PPP1R9A, CLHC1, ATP5MF-PTCD1, TMEM88, GPR88, ADCY5, ECSIT, NETO1, DMRT1, RIC8B, RTP2, ZNF770, DNAJB11, CYRIA, POU3F4, HTR5A, CDK17, NQO1, TAC1, B3GNT2, TBC1D30,
ACTB, GCNT3, ZNRF1, JCAD, MAGI2, LINGO3, FLRT3, CDK19, TRPS1, SYNGR4, SEMA5B, MAPK1, TRIP6, SMAD4, GARIN1B, MRPS33, NR0B1, RBM34, PENK, NPHP1, EFHC1, MTERF1, MAP2K1, BRWD3, SHB,
ADORA2A, SPATA6, SERTAD2, SERPINA9, PPP1CA, GDNF, WFS1, STRIP2, NUDT11, SMYD5, ACTL6B, SCN4B, BTG3, OXSM, FUCA2, SMPD3, GPR155, PSMC3IP, MCHR1, KCNA5, TRIM50, NAB2, FCHO1, REM2, GPR149,
DHRS4, ADD2, ERLIN1, SPACA1, PLEKHA5, FBXL16, OR5J2, CDO1, PITPNM2, HOXD3, NCOA1, GLCCI1, BRAF, SPATA2L, TCTN3, SLC22A3, CA11, ALCAM, ITGA5, KLHL2, HNRNPC, XRCC2, DRD2, ARGLU1, ADRA2C,
ARFGAP2, C3orf38, CACNA1H, CDK4, HTR1B, EGR4, ADAMTS9, MBNL2, CNOT7, CRY2, PARP3, TSLIG1, RRAGD, DDX5, MYO1B, NR2C2AP, MELK, GMNN, SNIP1, NANOS1, EGLN2, DGKB, VRK2, PPP1R26, KCNIP2,
FKBP15, CTU1, SYNDIG1L, SELPLG, CHD4, ANAPC13, LEMD2, HHIPL1, PSAPL1, FAT3, PICK1, BHLHA15, COQ10B, TESC, ARFRP1, NDUFAF7, ATP2B1, KIF18A, GPRASP3, CALN1, KDM5B, RNASEL, CAMK2B, FHIP2B, RAB40B,
LMO1, FYB1, GK, MN1, VWA2, ADAD2, TBC1D23, ATP2B2, NECAB2, ASPHD2, PAPOLB, PDE10A, SCMH1, GLCE, TENM4, ACY1, ZNF516, GDF1, KCNJ4, CHN1, ZSWIM9, RBM26, CAVIN3, HOXC8, RAD54L2,
CWC27, GNRH1, GUCY2D, ZNF613, PTPN5, RGS7BP, TTC29, SLC4A11, SMYD1, SMARCD3, PKHD1, DHX36, ATP5MC1, ACTN1, RHOH, CYLD, CCKAR, TMOD1, ITM2C, COX15, UGT2B10, GPR26, PADI4, NFX1, ADAMTS13,
NUP88, ANK3, NDUFAF4, ACVR2B, RNF126, AIF1L, YTHDC1, PTGES, NOC2L, DTX3, TIFAB, GMEB2, MEP1A, WNT8A, CYP46A1, DLX3, TNNI1, NRARP, PES1, DOCK3, APOL6, BCCIP, RNPEPL1, VWA5A, ZNF827,
TIAM1, UVSSA, GBP7, TEX46, CD96, TNS4, PLS1, DGKH, CHMP4C, CTSE, HABP2, TCF15, C4orf50, CRACDL, DCBLD1, GTF2H1, RUNDC1, AMD1, PAPOLA, DHX32, NR2C1, HIP1R, LRRC1, CETN2, ZNF507,
ABHD2, VWC2L, C19orf67, IPPK, IGHMBP2, RGS20, IFRD2, INO80, UTRN, FOXL1, ENAM, FRAS1, SNX20, SLC2A13, INTS10, DHX40, SSH2, RIOX2, MAN2A2, LDLRAD3, OVOS2P, PIK3R2, SLC39A2, LENEP, IL5RA,
CLVS1, SLC6A14, GPBAR1, ISL1, ACAP3, DOT1L, RBFOX1, IL36R, TEPSIN, GNB2, ELAPOR1, POLR2E, INSM1, CAP1, ADGRB1, FNBP4, BAG5, CD5, ERC2, GPR142, SCN11A, CNGA1, H1-3, PCMTD1, PPTC7,
PPP3CA, DLX6, RGS8, KIFC1, EIF2B1, PBK, MYH4, SH2B2, PDE3A, SLC26A5, NRG2, YPEL2, MEIS2, ZMYND8, CCDC71L, LIME1, CLDN6, PDE6A, ANKRD60, CDH17, GBP3, RHEBL1, BRMS1, PPP1R16B, YIPF6,
ATP6V1D, ZFYVE1, XXYLT1, PELI1, YAE1, SLC43A3, RAD21, AURKB, REEP6, CHST15, NUAK1, TIMM10B, GABRD, FASLG, IAPP, TACC3, RSPH4A, HFM1, CHTF8, DAB1, WSCD2, CCRL2, RNASE4, IWS1, BTRC,
PLEC, KCNJ2, CPA2, TNRC18, SLC28A2, ZC3H10, PIRT, SENP1, TSNAX, PAPOLG, ZGPAT, STIL, RAMP1, BRK1, HMG20B, SMYD3, CPNE5, IL27, ID4, C16orf95, OR2B11, FLRT1, CFAP96, LCK, SON,
CCDC12, BCL11B, CPN1, HESX1, CNOT6L, CEP63, MAML3, GTF3C5, ITGB8, ATP6V0D2, ZNF12, TRIM40, PPP1R3C, CFAP206, HAND1, PIGA, SUMO3, GRIN1, PER1, DEPP1, TSPAN7, INTS6L, CELF2, GMEB1, PMEL,
MACROH2A2, SPMIP3, TMA16, LLPH, CHN2, DGAT2, PLCB1, SLC4A3, PPP2CA, TXNDC8, UBE2C, PTGR1, FEM1A, RAPGEF2, LPAR4, LPL, SPRYD4, ERBB4, TWF1, NRP2, GYPC, RAD52, CNTNAP2, S100PBP, MEPCE,
F2, GKN2, TCF7L1, UBAP2, HOXB1, HNRNPU, ZFAT, AGFG2, UPB1, MEPE, SHKBP1, WDHD1, CPPED1, NAT10, CD4, KDM3A, PDZD8, COA8, RANGAP1, SGCE, ACTL7A, TREM2, LUC7L2, ITGAV, RPS6KL1,
SAP30L, MDFIC, EAF2, CCDC59, GET3, DCAF17, MTX1, MTCL1, HTR4, CLPS, ARPP21, TAFA3, SORBS1, NANP, GORASP1, MRTFB, GABRG3, TSLIG3B, KRT24, BRINP1, VGF, IRF2BPL, PRR15L, CEBPD, MTERF4,
RYR1, MANEA, ZSCAN12, SIGLEC10, SORT1, IRF5, CHUK, CD2, MGAT4A, GALNT18

Low expression (672):
LYRM9, OR11H6, LMNTD2, TBX22, IFNK, COL4A1, IQCJ, ZMAT2, PRR9, SPAG8, OTOS, OR56A4, PSTPIP1, ZIC4, LY75, WDR41, NOL10, CD83, ACADL, USP53, XKR9, MMP21, PALS1, PRDM5, GP2,
PROX1, IRAK4, NCALD, DSTN, CCDC42, SERPINA3, IFT81, ALDH7A1, MIPOL1, OR51S1, FXYD5, TUBD1, UBQLN3, ULBP1, EPPIN, RPS10, SMAD9, CLK3, FASN, SEPTIN2, CRLS1, MOCS3, FBXL8, SPOPL, LAPTM4A,
MYOF, C1orf115, SKA1, STEAP3, TAFAZZIN, NDUFC1, CAPNS1, UQCR11, EGFLAM, SLC22A4, MAST1, TDRD5, POLR2A, KLHDC2, SSUH2, NPDC1, DTX1, GPSM3, AIFM3, TMPRSS11F, SCARB2, WDR77, ADAMTS1, RERE, SQLE,
SLC7A13, INSIG1, PNOC, TERF2, TMEM145, MROH9, ABHD8, DNAJC6, ODF2, PEA15, TRDMT1, SYT8, COL8A1, STPG4, CD63, NAP1L3, LMO4, ANLN, RIMKLB, CACNA1G, CNDP1, ENKUR, SERPINB12, CRIM1, FGF21,
TEAD1, CLDN17, SCGB3A1, VSIG10, SALL4, FZD2, ZBTB4, SHROOM4, ABRA, NFIX, GGACT, LY6E, AIF1, SLC35E3, TFAM, PHLDB2, GYG1, ZNHIT2, ZBTB33, ATE1, ALAS2, ANKRD13D, PKN3, KHDRBS2, PYGB,
RAB38, RABAC1, CNRIP1, UBA2, WNT9A, IFI35, ELAVL1, SELENON, LMTK3, ADPRH, POP4, PLA2G12A, SMCO1, MSN, GXYLT1, IFTAP, WSB1, KANSL3, SLC5A6, EPB41L4A, PEPD, SEC24D, NPAS1, MMAA, BACH2,
CMTM2, NAP1L4, PHF20, OAT, SARAF, EPHB3, ADAMTSL2, ACAD9, QNG1, RAB44, CYP2C9, OR10W1, CRKL, IGBP1, PCDHGC4, HK1, CENPU, TTLL5, IQCK, CYS1, SMOC1, COL12A1, GNAS, CLDN19, KNDC1,
TMEM258, YWHAQ, SCN7A, ANO10, G6PC3, ZBTB42, FGF13, NOL4, TMEM160, CCDC82, GRIK1, RAB4B, BIRC6, LOC100507656, CBLN3, TRPC4AP, HOXB2, AGPAT4, PSMB7, XRRA1, NPRL3, NR2F1, HTRA2, VAMP3, NINL,
STMN2, IQSEC1, RAB3D, RWDD2A, NMNAT1, SLC35D1, CRBN, KLHDC10, TUBAL3, CAST, MAP2K2, PDPN, RPS8, CLK1, CD84, RLIM, MGMT, GPR179, CXCL6, SPNS2, WFDC1, HNRNPUL2, PITHD1, MPI, SYNJ2,
ARMH1, SCG3, FBXO41, PNLIPRP1, LGALS1, FZR1, ITSN1, PAX7, CNN3, LGI4, PAQR6, IFT46, MARCHF11, GRIA4, OR4B1, JAG2, EHMT2, EPS15, NCKIPSD, C1orf21, P4HB, LMX1A, WDR1, EID1, KRT82,
CTTN, AP3B2, SPTLC2, SOX17, TPT1, TAF1, SAT2, THEM4, HOXD13, TAF9B, FLNB, TMEM150C, APBA1, VIT, ETS1, ADORA3, TAF6L, CARD19, NCOA7, KIF1A, ZEB2, CCT8, ATP6V1G2, JAK1, ITIH3,
INTS11, KNTC1, LPXN, SCNM1, RPS15A, SLC2A8, ADGRG7, UBE2N, USP25, CDH22, FOXA2, LEPR, HSP90B1, IL10RA, AKAP13, PLCZ1, ARID5B, CASKIN1, FAM161B, TTC38, MSANTD1, SEPTIN9, PCNA, BOC, RUNDC3B,
AKR7A2, OLFM1, HOXD8, TYW2, ANXA2, CASP9, PCBP4, RDH11, DYNC2H1, PEX5L, PPARG, PNMA3, DECR2, MICALL1, PREPL, TULP4, CFDP1, NARS1, CLPB, SLC7A5, TDP2, PGAP4, ABCG8, RPS26, TMEM108,
ARFGEF3, RXYLT1, DENND2B, LAMTOR2, BOLA1, KLRB1, CCDC138, IGFBP5, LRP8, COG7, HINT3, PRDX1, DOCK9, SPTLC3, DDX31, YPEL4, GABRQ, AP2A2, MAST4, LPP, EIF3F, GHSR, CDHR4, LRRC36, FBXL17,
PCDHB2, CXorf65, ALG2, PHYKPL, RAB11A, MYB, GRM2, CAT, ADAMTS2, DES, GTPBP8, PARP4, IGSF23, BCAT1, CTRB2, ZNF226, ERAP1, TSPAN3, GSAP, PROM2, PALMD, GRM8, ARRB2, MAST2, INTU,
GABRG2, ADIPOR2, ZNF398, TSEN2, HSPD1, SEMA4G, PRKAR2A, TMT1A, OLR1, TPCN1, ING3, PRKAA1, RAB20, RBBP4, GJB6, MAVS, ANKUB1, USF3, FRMPD1, GLB1, MARCO, NALF1, NFATC2IP, CD93, H3C8,
TRIM3, ME1, SLC3A2, ATAD2B, CXCL12, PSME2, NECTIN1, SMOX, HECTD2, BCAP31, ADGRV1, CADM3, USP35, AGRP, CCDC90B, FAM234A, MRPS24, LTBP4, SPSB1, MMP20, BLTP3A, RPS17, HYOU1, COL4A6, SLIT2,
CRACR2B, ITGA6, TERB2, AMIGO1, LSAMP, IPO5, USP22, ARL1, ATP6AP2, EFNA5, NLRC5, SLC35B1, NSUN6, PIK3C2A, JADE3, IRX4, TBC1D24, ALDH4A1, MCOLN1, OR7A17, CIB4, CDS1, ELP1, POLR1F, TMOD2,
MARCHF8, TUBB2A, SLC25A36, LIMK1, PTDSS1, RNF6, PKD2L1, CD82, WIPF2, FOXC1, DYNC1LI2, MSX1, MED19, RNF24, UBL5, PPM1M, FGF16, PPM1A, ATP6V1A, HJURP, RPL26, OSR1, TSPAN6, NUDT7, PODXL2,
AGXT2, MTSS2, HYPK, TONSL, INAVA, LIPN, FGF17, SYT13, SIN3B, PBXIP1, CTBP1, RSPH3, NR5A1, POLI, SLC6A16, SPARCL1, PSMC1, CEP72, ALDH2, LYZL1, JRKL, FAM170B, DDX3X, TSPEAR, COL19A1,
ODAD2, FXYD7, PDCD2, HOXC4, DUSP13B, LHX4, TMEM217, OPN1SW, IHO1, B3GNT1, MAP2, SYBU, HTR2B, SEMA3D, ATP8A2, MAP7D2, SEPTIN3, DTWD1, HEMK1, GRK2, PLA2G7, GATAD1, PLD1, MAPKAPK2, SULT2B1,
SLC1A6, FILIP1L, TNFAIP8, TBKBP1, AK4, C21orf91, AHNAK, FLOT2, ARMC3, SNX32, STARD4, ZFYVE26, KCNC2, MIB2, PPFIBP2, RGSL1, TFRC, CNMD, GBF1, COLGALT1, CYTH3, NKAIN4, CARS1, ZNF780B, CMTM4,
PGM2L1, LILRB3, PTPRC, ELAVL3, CNR2, CEP170B, PSMA5, LAMP1, NPR2, SLC2A2, TTC12, TSC22D3, SETD5, SRP19, FRMD4A, MECP2, ADAM9, C5AR1, TAAR2, LAT, CENPO, GLB1L3, OTX2, RNF217, KDM2B,
SGPL1, SPAG5, ORC3, SDCBP, BEST1, PSMB4, OR52L1, UBXN11, JAM3, RUSF1, LXN, CEACAM1, PMVK, USP34, CAMK1, XBP1, EYA4, CDAN1, PRODH2, PLXNA1, TOLLIP, LAYN, MCAT, TSPAN14, ZMAT4,
DRC2, ITCH, COBLL1, LMTK1, GABRA6, SNAPC3, GGA3, MRPL43, TRIM72, SLC8A1, HEATR5A, CHST6, CCDC136, RGN, TRIOBP, PRRG4, TRPV4, KLHDC3, CPEB2, PREP, TRMU, RDH16, TUBA3E, CDK14, NCCRP1,
CRYGS, ACSL1, BIN1, TNFAIP2, MYO1E, HDAC3, DBX1, ACE, PSTK, KIF5B, MAPK11, EMB, TBC1D1, ACTR10, ATP5MJ, SNX14, TMED3, ATP9B, CSF1, NREP, BEND6, CD55, KIF5A, IFT70B, SLC6A9,
TKTL1, RPL23, RESP18, TMEM59L, CD109, TNFRSF1A, TPST2, ODAD1, BACE1, C2CD4C, HSPG2, ZSCAN26, APMAP, PNCK, WDFY3, MAP10, TCEA2, HIGD2A, JAK3, OSMR, AMPD1, RNF130

Set: superficial stratum of Str
